Organism: Homo sapiens
Source: Harmonizome dataset GO Biological Process Annotations
Set type: biological process
Association: gene-biological process associations from curated gene annotations
Measurement: association by literature curation

Genes (17):
- AGTR2 (angiotensin II receptor type 2)
- CYP4A11 (cytochrome P450 family 4 subfamily A member 11)
- CYP4F2 (cytochrome P450 family 4 subfamily F member 2)
- EDN1 (endothelin 1)
- IL1B (interleukin 1 beta)
- MAP2K6 (mitogen-activated protein kinase kinase 6)
- MAPK9 (mitogen-activated protein kinase 9)
- MIF (macrophage migration inhibitory factor)
- OXT (oxytocin/neurophysin I prepropeptide)
- P2RX4 (purinergic receptor P2X 4)
- P2RX7 (purinergic receptor P2X 7)
- PLA2G10 (phospholipase A2 group X)
- PLA2G6 (phospholipase A2 group VI)
- PLA2R1 (phospholipase A2 receptor 1)
- SYK (spleen associated tyrosine kinase)
- TNFRSF11A (TNF receptor superfamily member 11a)
- TNFSF11 (TNF superfamily member 11)

Gene list: regulation of icosanoid secretion
Any process that modulates the frequency, rate or extent of the controlled release of an icosanoid from a cell. (Gene Ontology, GO_0032303)
Link: http://amigo.geneontology.org/amigo/term/GO:0032303
